Plasma cell, Undefined, Melanoma
Homo sapiens, CellMarker 2.0

Cell Ontology: CL:0000786
Papers: B cells and tertiary lymphoid structures promote immunotherapy response. Nature 2020 (PMID 31942075) | A gene expression signature of TREM2 hi macrophages and γδ T cells predicts immunotherapy response. Nature communications 2020 (PMID 33033253)
Tissue: Undefined
Condition: Melanoma

Marker genes (4):
- CD19 (CD19 molecule): experiment (PMID 31942075)
- CD38 (CD38 molecule): experiment (PMID 31942075)
- CD27 (CD27 molecule): experiment (PMID 31942075)
- MZB1 (marginal zone B and B1 cell specific protein): experiment (PMID 33033253)
